# autosomal recessive spinocerebellar ataxia 22

Organism: Rattus norvegicus
Source: Alliance of Genome Resources disease annotations
Evidence codes: IEA electronic annotation

An autosomal recessive cerebellar ataxia that has material basis in homozygous or compound heterozygous mutation in the VWA3B gene on chromosome 2q11.2.

Associated genes (1):
- Vwa3b (von Willebrand factor A domain containing 3B): implicated via orthology, IEA based on VWA3B (Hsa)

Identifier: DOID:0111614
Synonyms: SCAR22; VWA3B-RELATED CONDITION
Parent terms: is a autosomal recessive cerebellar ataxia
